Kinase: GRK1 (G protein-coupled receptor kinase 1)
Species: Homo sapiens
Database: KEA3, STRING.bind library
Content: physical partners from STRING

Interacting proteins (6):
ARRB1, ARRB2, GRK7, PDE6D, RCVRN, RHO
